microRNA set: Protein processing in endoplasmic reticulum (part 2 of 2)
Species: Homo sapiens
Database: miEAA, KEGG mature

microRNAs, continued:
hsa-miR-4701-5p, hsa-miR-4703-3p, hsa-miR-4706, hsa-miR-4707-3p, hsa-miR-4708-3p, hsa-miR-4709-3p, hsa-miR-4709-5p, hsa-miR-4710, hsa-miR-4711-3p, hsa-miR-4711-5p, hsa-miR-4712-3p, hsa-miR-4713-3p, hsa-miR-4713-5p, hsa-miR-4714-3p, hsa-miR-4715-5p, hsa-miR-4716-3p, hsa-miR-4716-5p, hsa-miR-4720-3p, hsa-miR-4722-3p, hsa-miR-4722-5p, hsa-miR-4723-3p, hsa-miR-4723-5p, hsa-miR-4724-5p, hsa-miR-4725-3p, hsa-miR-4725-5p,
hsa-miR-4726-5p, hsa-miR-4727-3p, hsa-miR-4728-3p, hsa-miR-4728-5p, hsa-miR-4729, hsa-miR-4731-3p, hsa-miR-4731-5p, hsa-miR-4732-3p, hsa-miR-4732-5p, hsa-miR-4733-3p, hsa-miR-4733-5p, hsa-miR-4735-3p, hsa-miR-4735-5p, hsa-miR-4736, hsa-miR-4738-3p, hsa-miR-4739, hsa-miR-4742-5p, hsa-miR-4743-3p, hsa-miR-4743-5p, hsa-miR-4744, hsa-miR-4745-5p, hsa-miR-4746-3p, hsa-miR-4746-5p, hsa-miR-4747-5p, hsa-miR-4748,
hsa-miR-4749-3p, hsa-miR-4749-5p, hsa-miR-4752, hsa-miR-4753-3p, hsa-miR-4753-5p, hsa-miR-4755-3p, hsa-miR-4755-5p, hsa-miR-4756-3p, hsa-miR-4756-5p, hsa-miR-4757-5p, hsa-miR-4759, hsa-miR-4760-5p, hsa-miR-4762-5p, hsa-miR-4763-3p, hsa-miR-4763-5p, hsa-miR-4764-3p, hsa-miR-4764-5p, hsa-miR-4768-3p, hsa-miR-4768-5p, hsa-miR-4769-3p, hsa-miR-4769-5p, hsa-miR-4771, hsa-miR-4772-3p, hsa-miR-4772-5p, hsa-miR-4773,
hsa-miR-4774-3p, hsa-miR-4775, hsa-miR-4777-3p, hsa-miR-4779, hsa-miR-4780, hsa-miR-4781-3p, hsa-miR-4782-5p, hsa-miR-4783-3p, hsa-miR-4786-3p, hsa-miR-4786-5p, hsa-miR-4787-5p, hsa-miR-4789-3p, hsa-miR-4789-5p, hsa-miR-4790-3p, hsa-miR-4793-3p, hsa-miR-4793-5p, hsa-miR-4794, hsa-miR-4795-3p, hsa-miR-4795-5p, hsa-miR-4796-3p, hsa-miR-4797-5p, hsa-miR-4799-5p, hsa-miR-4800-3p, hsa-miR-4801, hsa-miR-4802-5p,
hsa-miR-4803, hsa-miR-4804-3p, hsa-miR-4804-5p, hsa-miR-483-3p, hsa-miR-483-5p, hsa-miR-484, hsa-miR-485-5p, hsa-miR-486-3p, hsa-miR-486-5p, hsa-miR-487a-5p, hsa-miR-487b-5p, hsa-miR-489-3p, hsa-miR-490-3p, hsa-miR-491-3p, hsa-miR-493-3p, hsa-miR-493-5p, hsa-miR-494-3p, hsa-miR-495-3p, hsa-miR-495-5p, hsa-miR-496, hsa-miR-497-3p, hsa-miR-497-5p, hsa-miR-498-5p, hsa-miR-499a-5p, hsa-miR-499b-5p,
hsa-miR-5000-3p, hsa-miR-5001-3p, hsa-miR-5002-5p, hsa-miR-5003-3p, hsa-miR-5003-5p, hsa-miR-5004-3p, hsa-miR-5004-5p, hsa-miR-5006-3p, hsa-miR-5006-5p, hsa-miR-5007-5p, hsa-miR-5008-5p, hsa-miR-500a-3p, hsa-miR-500a-5p, hsa-miR-500b-3p, hsa-miR-500b-5p, hsa-miR-501-5p, hsa-miR-5010-5p, hsa-miR-5011-5p, hsa-miR-502-5p, hsa-miR-503-5p, hsa-miR-504-3p, hsa-miR-504-5p, hsa-miR-5047, hsa-miR-505-3p, hsa-miR-505-5p,
hsa-miR-506-5p, hsa-miR-507, hsa-miR-508-5p, hsa-miR-5087, hsa-miR-5088-3p, hsa-miR-5088-5p, hsa-miR-5089-3p, hsa-miR-5089-5p, hsa-miR-509-3-5p, hsa-miR-509-5p, hsa-miR-5093, hsa-miR-510-3p, hsa-miR-510-5p, hsa-miR-511-3p, hsa-miR-511-5p, hsa-miR-512-3p, hsa-miR-512-5p, hsa-miR-513a-3p, hsa-miR-513a-5p, hsa-miR-513b-3p, hsa-miR-513b-5p, hsa-miR-513c-3p, hsa-miR-513c-5p, hsa-miR-514a-3p, hsa-miR-514a-5p,
hsa-miR-514b-3p, hsa-miR-514b-5p, hsa-miR-515-3p, hsa-miR-515-5p, hsa-miR-516a-3p, hsa-miR-516a-5p, hsa-miR-516b-3p, hsa-miR-516b-5p, hsa-miR-517-5p, hsa-miR-5186, hsa-miR-5187-3p, hsa-miR-5187-5p, hsa-miR-5189-3p, hsa-miR-5189-5p, hsa-miR-518a-5p, hsa-miR-518c-5p, hsa-miR-5191, hsa-miR-5192, hsa-miR-5193, hsa-miR-5194, hsa-miR-5195-3p, hsa-miR-5196-3p, hsa-miR-5196-5p, hsa-miR-5197-3p, hsa-miR-519a-3p,
hsa-miR-519b-3p, hsa-miR-519c-3p, hsa-miR-519d-3p, hsa-miR-519d-5p, hsa-miR-519e-3p, hsa-miR-519e-5p, hsa-miR-520a-3p, hsa-miR-520a-5p, hsa-miR-520b-3p, hsa-miR-520c-3p, hsa-miR-520d-3p, hsa-miR-520d-5p, hsa-miR-520e-3p, hsa-miR-520f-3p, hsa-miR-520f-5p, hsa-miR-520g-3p, hsa-miR-520h, hsa-miR-522-3p, hsa-miR-524-5p, hsa-miR-525-5p, hsa-miR-526b-3p, hsa-miR-526b-5p, hsa-miR-527, hsa-miR-532-3p, hsa-miR-539-3p,
hsa-miR-539-5p, hsa-miR-541-3p, hsa-miR-541-5p, hsa-miR-543, hsa-miR-544a, hsa-miR-544b, hsa-miR-545-3p, hsa-miR-548a-5p, hsa-miR-548ab, hsa-miR-548ac, hsa-miR-548ad-3p, hsa-miR-548ad-5p, hsa-miR-548ae-3p, hsa-miR-548ae-5p, hsa-miR-548ah-3p, hsa-miR-548ah-5p, hsa-miR-548aj-3p, hsa-miR-548aj-5p, hsa-miR-548ak, hsa-miR-548al, hsa-miR-548am-3p, hsa-miR-548am-5p, hsa-miR-548ap-5p, hsa-miR-548aq-3p, hsa-miR-548aq-5p,
hsa-miR-548ar-5p, hsa-miR-548as-3p, hsa-miR-548as-5p, hsa-miR-548at-5p, hsa-miR-548au-3p, hsa-miR-548au-5p, hsa-miR-548av-5p, hsa-miR-548aw, hsa-miR-548ay-5p, hsa-miR-548az-5p, hsa-miR-548b-3p, hsa-miR-548b-5p, hsa-miR-548bb-3p, hsa-miR-548bb-5p, hsa-miR-548c-3p, hsa-miR-548c-5p, hsa-miR-548d-3p, hsa-miR-548d-5p, hsa-miR-548e-5p, hsa-miR-548f-5p, hsa-miR-548g-3p, hsa-miR-548g-5p, hsa-miR-548h-3p, hsa-miR-548h-5p, hsa-miR-548i,
hsa-miR-548j-3p, hsa-miR-548j-5p, hsa-miR-548k, hsa-miR-548l, hsa-miR-548n, hsa-miR-548o-3p, hsa-miR-548o-5p, hsa-miR-548p, hsa-miR-548s, hsa-miR-548t-5p, hsa-miR-548u, hsa-miR-548v, hsa-miR-548w, hsa-miR-548x-3p, hsa-miR-548x-5p, hsa-miR-548y, hsa-miR-548z, hsa-miR-549a-3p, hsa-miR-550a-3-5p, hsa-miR-550a-3p, hsa-miR-550a-5p, hsa-miR-550b-2-5p, hsa-miR-551a, hsa-miR-551b-3p, hsa-miR-551b-5p,
hsa-miR-552-3p, hsa-miR-552-5p, hsa-miR-556-3p, hsa-miR-556-5p, hsa-miR-557, hsa-miR-5571-5p, hsa-miR-5572, hsa-miR-5579-5p, hsa-miR-558, hsa-miR-5580-3p, hsa-miR-5581-3p, hsa-miR-5582-3p, hsa-miR-5582-5p, hsa-miR-5584-3p, hsa-miR-5584-5p, hsa-miR-5586-3p, hsa-miR-5586-5p, hsa-miR-5588-3p, hsa-miR-5589-3p, hsa-miR-5589-5p, hsa-miR-559, hsa-miR-5590-3p, hsa-miR-5590-5p, hsa-miR-5591-5p, hsa-miR-561-3p,
hsa-miR-562, hsa-miR-564, hsa-miR-5680, hsa-miR-5681a, hsa-miR-5683, hsa-miR-5685, hsa-miR-5688, hsa-miR-5690, hsa-miR-5691, hsa-miR-5692a, hsa-miR-5692b, hsa-miR-5692c, hsa-miR-5693, hsa-miR-5694, hsa-miR-5695, hsa-miR-5696, hsa-miR-5697, hsa-miR-5698, hsa-miR-5699-3p, hsa-miR-570-3p, hsa-miR-5700, hsa-miR-5702, hsa-miR-5703, hsa-miR-5705, hsa-miR-5706,
hsa-miR-571, hsa-miR-573, hsa-miR-574-5p, hsa-miR-575, hsa-miR-576-3p, hsa-miR-576-5p, hsa-miR-577, hsa-miR-578, hsa-miR-5787, hsa-miR-579-3p, hsa-miR-580-3p, hsa-miR-580-5p, hsa-miR-581, hsa-miR-582-5p, hsa-miR-583, hsa-miR-584-5p, hsa-miR-585-3p, hsa-miR-587, hsa-miR-588, hsa-miR-589-5p, hsa-miR-590-3p, hsa-miR-590-5p, hsa-miR-593-3p, hsa-miR-593-5p, hsa-miR-595,
hsa-miR-596, hsa-miR-597-5p, hsa-miR-599, hsa-miR-600, hsa-miR-603, hsa-miR-605-3p, hsa-miR-605-5p, hsa-miR-6069, hsa-miR-607, hsa-miR-6071, hsa-miR-6072, hsa-miR-6073, hsa-miR-6074, hsa-miR-6076, hsa-miR-6077, hsa-miR-6079, hsa-miR-608, hsa-miR-6081, hsa-miR-6083, hsa-miR-6085, hsa-miR-6086, hsa-miR-6089, hsa-miR-6090, hsa-miR-610, hsa-miR-612,
hsa-miR-6124, hsa-miR-6125, hsa-miR-6126, hsa-miR-6127, hsa-miR-6128, hsa-miR-6129, hsa-miR-613, hsa-miR-6130, hsa-miR-6131, hsa-miR-6132, hsa-miR-6133, hsa-miR-6134, hsa-miR-615-3p, hsa-miR-615-5p, hsa-miR-616-5p, hsa-miR-6165, hsa-miR-619-3p, hsa-miR-619-5p, hsa-miR-620, hsa-miR-621, hsa-miR-623, hsa-miR-625-3p, hsa-miR-625-5p, hsa-miR-626, hsa-miR-627-3p,
hsa-miR-627-5p, hsa-miR-628-5p, hsa-miR-629-3p, hsa-miR-630, hsa-miR-632, hsa-miR-633, hsa-miR-634, hsa-miR-635, hsa-miR-637, hsa-miR-640, hsa-miR-641, hsa-miR-642a-3p, hsa-miR-642a-5p, hsa-miR-642b-3p, hsa-miR-642b-5p, hsa-miR-643, hsa-miR-644a, hsa-miR-645, hsa-miR-646, hsa-miR-649, hsa-miR-6499-3p, hsa-miR-6499-5p, hsa-miR-650, hsa-miR-6500-3p, hsa-miR-6501-3p,
hsa-miR-6501-5p, hsa-miR-6502-3p, hsa-miR-6502-5p, hsa-miR-6504-3p, hsa-miR-6506-3p, hsa-miR-6506-5p, hsa-miR-6507-3p, hsa-miR-6507-5p, hsa-miR-6508-3p, hsa-miR-6508-5p, hsa-miR-6509-3p, hsa-miR-6509-5p, hsa-miR-651-3p, hsa-miR-6510-3p, hsa-miR-6510-5p, hsa-miR-6511a-3p, hsa-miR-6511a-5p, hsa-miR-6511b-3p, hsa-miR-6511b-5p, hsa-miR-6512-3p, hsa-miR-6513-3p, hsa-miR-6513-5p, hsa-miR-6514-3p, hsa-miR-6514-5p, hsa-miR-6515-3p,
hsa-miR-6515-5p, hsa-miR-6516-3p, hsa-miR-6516-5p, hsa-miR-652-3p, hsa-miR-653-3p, hsa-miR-653-5p, hsa-miR-654-5p, hsa-miR-655-3p, hsa-miR-655-5p, hsa-miR-656-3p, hsa-miR-656-5p, hsa-miR-658, hsa-miR-660-3p, hsa-miR-661, hsa-miR-663a, hsa-miR-664a-3p, hsa-miR-664a-5p, hsa-miR-664b-3p, hsa-miR-665, hsa-miR-668-3p, hsa-miR-670-3p, hsa-miR-670-5p, hsa-miR-671-5p, hsa-miR-6715a-3p, hsa-miR-6715b-3p,
hsa-miR-6716-3p, hsa-miR-6716-5p, hsa-miR-6717-5p, hsa-miR-6718-5p, hsa-miR-6720-5p, hsa-miR-6721-5p, hsa-miR-6722-3p, hsa-miR-6726-5p, hsa-miR-6727-3p, hsa-miR-6727-5p, hsa-miR-6728-3p, hsa-miR-6728-5p, hsa-miR-6729-3p, hsa-miR-6731-5p, hsa-miR-6732-3p, hsa-miR-6732-5p, hsa-miR-6733-3p, hsa-miR-6733-5p, hsa-miR-6734-3p, hsa-miR-6734-5p, hsa-miR-6735-3p, hsa-miR-6735-5p, hsa-miR-6736-3p, hsa-miR-6737-5p, hsa-miR-6738-5p,
hsa-miR-6739-3p, hsa-miR-6739-5p, hsa-miR-6741-3p, hsa-miR-6741-5p, hsa-miR-6742-3p, hsa-miR-6743-5p, hsa-miR-6744-3p, hsa-miR-6745, hsa-miR-6746-5p, hsa-miR-6747-3p, hsa-miR-6747-5p, hsa-miR-6749-3p, hsa-miR-675-5p, hsa-miR-6750-3p, hsa-miR-6750-5p, hsa-miR-6751-3p, hsa-miR-6752-3p, hsa-miR-6752-5p, hsa-miR-6754-3p, hsa-miR-6754-5p, hsa-miR-6755-3p, hsa-miR-6755-5p, hsa-miR-6756-3p, hsa-miR-6756-5p, hsa-miR-6757-3p,
hsa-miR-6757-5p, hsa-miR-6758-3p, hsa-miR-6758-5p, hsa-miR-6759-3p, hsa-miR-6759-5p, hsa-miR-676-3p, hsa-miR-676-5p, hsa-miR-6760-3p, hsa-miR-6760-5p, hsa-miR-6761-5p, hsa-miR-6763-5p, hsa-miR-6765-3p, hsa-miR-6766-5p, hsa-miR-6768-5p, hsa-miR-6769a-3p, hsa-miR-6769a-5p, hsa-miR-6769b-3p, hsa-miR-6769b-5p, hsa-miR-6770-5p, hsa-miR-6771-3p, hsa-miR-6771-5p, hsa-miR-6773-3p, hsa-miR-6774-5p, hsa-miR-6775-3p, hsa-miR-6776-5p,
hsa-miR-6777-3p, hsa-miR-6777-5p, hsa-miR-6778-3p, hsa-miR-6778-5p, hsa-miR-6779-5p, hsa-miR-6780a-3p, hsa-miR-6780a-5p, hsa-miR-6780b-3p, hsa-miR-6780b-5p, hsa-miR-6781-3p, hsa-miR-6782-3p, hsa-miR-6782-5p, hsa-miR-6783-3p, hsa-miR-6783-5p, hsa-miR-6785-5p, hsa-miR-6787-3p, hsa-miR-6787-5p, hsa-miR-6788-3p, hsa-miR-6788-5p, hsa-miR-6789-5p, hsa-miR-6790-3p, hsa-miR-6791-3p, hsa-miR-6791-5p, hsa-miR-6792-3p, hsa-miR-6792-5p,
hsa-miR-6793-3p, hsa-miR-6794-3p, hsa-miR-6794-5p, hsa-miR-6795-3p, hsa-miR-6795-5p, hsa-miR-6796-3p, hsa-miR-6796-5p, hsa-miR-6797-3p, hsa-miR-6797-5p, hsa-miR-6798-3p, hsa-miR-6798-5p, hsa-miR-6799-3p, hsa-miR-6799-5p, hsa-miR-6800-3p, hsa-miR-6800-5p, hsa-miR-6801-3p, hsa-miR-6802-3p, hsa-miR-6804-3p, hsa-miR-6804-5p, hsa-miR-6805-3p, hsa-miR-6805-5p, hsa-miR-6806-3p, hsa-miR-6806-5p, hsa-miR-6807-3p, hsa-miR-6807-5p,
hsa-miR-6808-5p, hsa-miR-6809-3p, hsa-miR-6809-5p, hsa-miR-6810-3p, hsa-miR-6810-5p, hsa-miR-6811-3p, hsa-miR-6811-5p, hsa-miR-6812-5p, hsa-miR-6813-5p, hsa-miR-6814-5p, hsa-miR-6815-3p, hsa-miR-6815-5p, hsa-miR-6817-3p, hsa-miR-6817-5p, hsa-miR-6818-3p, hsa-miR-6818-5p, hsa-miR-6819-3p, hsa-miR-6819-5p, hsa-miR-6821-3p, hsa-miR-6821-5p, hsa-miR-6822-5p, hsa-miR-6824-5p, hsa-miR-6825-5p, hsa-miR-6826-3p, hsa-miR-6826-5p,
hsa-miR-6827-5p, hsa-miR-6829-3p, hsa-miR-6830-3p, hsa-miR-6831-5p, hsa-miR-6832-3p, hsa-miR-6832-5p, hsa-miR-6833-3p, hsa-miR-6833-5p, hsa-miR-6834-5p, hsa-miR-6835-3p, hsa-miR-6836-3p, hsa-miR-6836-5p, hsa-miR-6837-3p, hsa-miR-6838-3p, hsa-miR-6838-5p, hsa-miR-6839-5p, hsa-miR-6840-3p, hsa-miR-6842-3p, hsa-miR-6842-5p, hsa-miR-6843-3p, hsa-miR-6845-3p, hsa-miR-6846-5p, hsa-miR-6847-3p, hsa-miR-6847-5p, hsa-miR-6848-3p,
hsa-miR-6848-5p, hsa-miR-6849-3p, hsa-miR-6851-3p, hsa-miR-6851-5p, hsa-miR-6852-3p, hsa-miR-6852-5p, hsa-miR-6853-5p, hsa-miR-6854-5p, hsa-miR-6855-3p, hsa-miR-6855-5p, hsa-miR-6856-5p, hsa-miR-6857-3p, hsa-miR-6857-5p, hsa-miR-6858-3p, hsa-miR-6859-5p, hsa-miR-6860, hsa-miR-6861-5p, hsa-miR-6862-3p, hsa-miR-6862-5p, hsa-miR-6864-3p, hsa-miR-6864-5p, hsa-miR-6865-5p, hsa-miR-6866-3p, hsa-miR-6866-5p, hsa-miR-6867-3p,
hsa-miR-6867-5p, hsa-miR-6868-3p, hsa-miR-6868-5p, hsa-miR-6869-5p, hsa-miR-6870-5p, hsa-miR-6871-3p, hsa-miR-6871-5p, hsa-miR-6872-3p, hsa-miR-6873-3p, hsa-miR-6873-5p, hsa-miR-6874-3p, hsa-miR-6875-3p, hsa-miR-6875-5p, hsa-miR-6876-3p, hsa-miR-6876-5p, hsa-miR-6877-3p, hsa-miR-6877-5p, hsa-miR-6878-3p, hsa-miR-6878-5p, hsa-miR-6879-3p, hsa-miR-6879-5p, hsa-miR-6880-5p, hsa-miR-6881-3p, hsa-miR-6882-5p, hsa-miR-6883-3p,
hsa-miR-6883-5p, hsa-miR-6884-5p, hsa-miR-6885-3p, hsa-miR-6886-3p, hsa-miR-6887-3p, hsa-miR-6887-5p, hsa-miR-6888-3p, hsa-miR-6888-5p, hsa-miR-6889-3p, hsa-miR-6889-5p, hsa-miR-6890-3p, hsa-miR-6890-5p, hsa-miR-6891-3p, hsa-miR-6891-5p, hsa-miR-6892-3p, hsa-miR-6893-3p, hsa-miR-6893-5p, hsa-miR-6894-3p, hsa-miR-6894-5p, hsa-miR-6895-3p, hsa-miR-6895-5p, hsa-miR-7-1-3p, hsa-miR-7-2-3p, hsa-miR-7-5p, hsa-miR-708-3p,
hsa-miR-708-5p, hsa-miR-7106-3p, hsa-miR-7106-5p, hsa-miR-7107-5p, hsa-miR-7108-5p, hsa-miR-7110-3p, hsa-miR-7110-5p, hsa-miR-7111-3p, hsa-miR-7111-5p, hsa-miR-7113-3p, hsa-miR-7114-3p, hsa-miR-7150, hsa-miR-7151-3p, hsa-miR-7152-3p, hsa-miR-7152-5p, hsa-miR-7153-3p, hsa-miR-7153-5p, hsa-miR-7154-3p, hsa-miR-7154-5p, hsa-miR-7156-5p, hsa-miR-7157-5p, hsa-miR-7158-3p, hsa-miR-7158-5p, hsa-miR-7159-5p, hsa-miR-7160-3p,
hsa-miR-7160-5p, hsa-miR-7161-3p, hsa-miR-7161-5p, hsa-miR-7162-3p, hsa-miR-7162-5p, hsa-miR-744-3p, hsa-miR-744-5p, hsa-miR-7515, hsa-miR-758-3p, hsa-miR-758-5p, hsa-miR-759, hsa-miR-760, hsa-miR-761, hsa-miR-764, hsa-miR-765, hsa-miR-766-3p, hsa-miR-766-5p, hsa-miR-767-3p, hsa-miR-769-3p, hsa-miR-769-5p, hsa-miR-7703, hsa-miR-7704, hsa-miR-7843-3p, hsa-miR-7843-5p, hsa-miR-7844-5p,
hsa-miR-7845-5p, hsa-miR-7847-3p, hsa-miR-7850-5p, hsa-miR-7851-3p, hsa-miR-7852-3p, hsa-miR-7853-5p, hsa-miR-7854-3p, hsa-miR-7855-5p, hsa-miR-7856-5p, hsa-miR-7973, hsa-miR-7977, hsa-miR-7978, hsa-miR-802, hsa-miR-8052, hsa-miR-8053, hsa-miR-8054, hsa-miR-8055, hsa-miR-8057, hsa-miR-8059, hsa-miR-8060, hsa-miR-8061, hsa-miR-8062, hsa-miR-8063, hsa-miR-8064, hsa-miR-8066,
hsa-miR-8067, hsa-miR-8069, hsa-miR-8071, hsa-miR-8073, hsa-miR-8075, hsa-miR-8079, hsa-miR-8080, hsa-miR-8081, hsa-miR-8082, hsa-miR-8085, hsa-miR-8086, hsa-miR-8087, hsa-miR-8088, hsa-miR-8485, hsa-miR-873-5p, hsa-miR-875-3p, hsa-miR-875-5p, hsa-miR-876-5p, hsa-miR-877-3p, hsa-miR-877-5p, hsa-miR-887-3p, hsa-miR-887-5p, hsa-miR-888-3p, hsa-miR-888-5p, hsa-miR-889-3p,
hsa-miR-889-5p, hsa-miR-890, hsa-miR-891a-3p, hsa-miR-892a, hsa-miR-892b, hsa-miR-892c-3p, hsa-miR-892c-5p, hsa-miR-9-3p, hsa-miR-9-5p, hsa-miR-920, hsa-miR-921, hsa-miR-922, hsa-miR-924, hsa-miR-92a-1-5p, hsa-miR-92a-2-5p, hsa-miR-92a-3p, hsa-miR-92b-3p, hsa-miR-92b-5p, hsa-miR-93-3p, hsa-miR-93-5p, hsa-miR-935, hsa-miR-937-5p, hsa-miR-939-3p, hsa-miR-939-5p, hsa-miR-940,
hsa-miR-941, hsa-miR-942-5p, hsa-miR-944, hsa-miR-95-3p, hsa-miR-9500, hsa-miR-96-3p, hsa-miR-96-5p, hsa-miR-98-3p, hsa-miR-98-5p, hsa-miR-99a-5p
